Gene set: optic nerve neoplasm
Species: Homo sapiens
Database: Harmonizome dataset DISEASES Text-mining Gene-Disease Association Evidence Scores
Set type: disease
Association: gene-disease associations from automated text-mining of biomedical literature
Measurement: association by text-mining

Genes (13):
NF1, SMTNL1, SCRT1, NF2, SYP, NES, MIB1, H2AX, FABP7, MAP2, ACE, ENO2, PTGDS
